Gene set: RNA Polymerase II HIV Promoter Escape
Species: Homo sapiens
Database: Harmonizome dataset Reactome Pathways 2024
Link: https://reactome.org/PathwayBrowser/#/R-HSA-167162
Set type: pathway
Association: protein-pathway associations from curated pathways
Measurement: association by literature curation

Genes (47):
- CCNH (cyclin H)
- CDK7 (cyclin dependent kinase 7)
- ERCC2 (ERCC excision repair 2, TFIIH core complex helicase subunit)
- ERCC3 (ERCC excision repair 3, TFIIH core complex helicase subunit)
- GTF2A1 (general transcription factor IIA subunit 1)
- GTF2A2 (general transcription factor IIA subunit 2)
- GTF2B (general transcription factor IIB)
- GTF2E1 (general transcription factor IIE subunit 1)
- GTF2E2 (general transcription factor IIE subunit 2)
- GTF2F1 (general transcription factor IIF subunit 1)
- GTF2F2 (general transcription factor IIF subunit 2)
- GTF2H1 (general transcription factor IIH subunit 1)
- GTF2H2 (general transcription factor IIH subunit 2)
- GTF2H3 (general transcription factor IIH subunit 3)
- GTF2H4 (general transcription factor IIH subunit 4)
- GTF2H5 (general transcription factor IIH subunit 5)
- MNAT1 (MNAT1 component of CDK activating kinase)
- POLR2A (RNA polymerase II subunit A)
- POLR2B (RNA polymerase II subunit B)
- POLR2C (RNA polymerase II subunit C)
- POLR2D (RNA polymerase II subunit D)
- POLR2E (RNA polymerase II, I and III subunit E)
- POLR2F (RNA polymerase II, I and III subunit F)
- POLR2G (RNA polymerase II subunit G)
- POLR2H (RNA polymerase II, I and III subunit H)
- POLR2I (RNA polymerase II subunit I)
- POLR2J (RNA polymerase II subunit J)
- POLR2K (RNA polymerase II, I and III subunit K)
- POLR2L (RNA polymerase II, I and III subunit L)
- TAF1 (TATA-box binding protein associated factor 1)
- TAF10 (TATA-box binding protein associated factor 10)
- TAF11 (TATA-box binding protein associated factor 11)
- TAF12 (TATA-box binding protein associated factor 12)
- TAF13 (TATA-box binding protein associated factor 13)
- TAF15 (TATA-box binding protein associated factor 15)
- TAF1L (TATA-box binding protein associated factor 1 like)
- TAF2 (TATA-box binding protein associated factor 2)
- TAF3 (TATA-box binding protein associated factor 3)
- TAF4 (TATA-box binding protein associated factor 4)
- TAF4B (TATA-box binding protein associated factor 4b)
- TAF5 (TATA-box binding protein associated factor 5)
- TAF6 (TATA-box binding protein associated factor 6)
- TAF7 (TATA-box binding protein associated factor 7)
- TAF7L (TATA-box binding protein associated factor 7 like)
- TAF9 (TATA-box binding protein associated factor 9)
- TAF9B (TATA-box binding protein associated factor 9b)
- TBP (TATA-box binding protein)
